GO term: nuclear speck
Species: Caenorhabditis elegans
Database: Gene Ontology annotations
Description: A discrete extra-nucleolar subnuclear domain, 20-50 in number, in which splicing factors are seen to be localized by immunofluorescence microscopy.
Identifier: GO:0016607
Synonyms: nuclear speckle; nuclear speckles; splicing speckle
Parent terms: is a nuclear ribonucleoprotein granule
Aspect: cellular component
Evidence codes: EXP inferred from experiment; IBA biological aspect of ancestor; IDA direct assay; IEA electronic annotation; ISS sequence or structural similarity

Genes annotated directly (16):
- cpf-2 (RRM domain-containing protein): located in, IDA PMID:20530551
- exc-7 (RRM domain-containing protein): located in, IDA PMID:12906792
- let-756 (Protein let-756): located in, IDA PMID:15199049; IDA PMID:16487967
- lsy-2 (Zinc finger protein lsy-2): located in, EXP PMID:16291785; IEA
- nrde-2 (Nuclear exosome regulator NRDE2): located in, ISS; IEA
- pfs-2 (pre-mRNA 3' end processing protein pfs-2): located in, IDA PMID:20530551; IEA
- rsr-2 (SRRM2 protein homolog rsr-2): located in, IDA PMID:23754964
- sop-2 (Polycomb protein sop-2;SAM domain-containing protein): located in, IDA PMID:16501168
- sor-1 (Sop-2-related protein 1): located in, IDA PMID:16501168
- spop-1 (Speckle-type POZ protein homolog): located in, ISS; IEA
- sup-12 (RRM domain-containing protein): located in, IDA PMID:15545320
- sut-2 (Zinc finger CCCH domain-containing protein 14): located in, ISS
- syd-9 (Zinc finger protein syd-9): located in, IDA PMID:16803962; IEA
- sydn-1 (Synaptic defective enhancer 1): located in, IDA PMID:20530551; IEA
- unc-75 (RRM domain-containing protein): located in, IDA PMID:12906792
- vab-23 (C4H2-type domain-containing protein): located in, IDA PMID:19799893

Genes annotated directly: located in, IEA (13):
- casc-3 (Protein CASC3)
- ccar-1 (DBC1/CARP1 catalytically inactive NUDIX hydrolase domain-containing protein;SAP domain-containing ribonucleoprotein)
- cdc-5L (Cell division cycle 5-like protein)
- F21D5.7 (Signal recognition particle 54 kDa protein)
- let-858 (Pre-mRNA-splicing factor CWC22 homolog)
- parn-2 (Target of EGR1 protein 1)
- psme-4 (Proteasome activator complex subunit 4)
- rnp-4 (RNA-binding protein rnp-4)
- sel-13 (Zinc finger protein 830)
- sox-4 (Sex-determining region Y protein)
- T28B8.3 (DUF3437 domain-containing protein;Proteasome activator complex subunit 4 C-terminal domain-containing protein)
- T28B8.4 (Proteasome activator complex subunit 4)
- tdrd-3 (Survival of motor neuron-related-splicing factor 30;Tudor domain-containing protein)

Genes annotated directly: is active in, IBA (12):
K04F10.7, rbd-1, rnp-1, rsp-2, rsp-3, rsp-4, rsp-5, rsp-6, rsy-1, sut-6, uaf-1, Y57G11A.5
